Organism: Mus musculus
Source: miEAA, GO Annotations indirect mature

microRNAs (16):
mmu-miR-124-3p, mmu-miR-151-5p, mmu-miR-17-5p, mmu-miR-181a-5p, mmu-miR-1936, mmu-miR-223-3p, mmu-miR-27a-3p, mmu-miR-297a-5p, mmu-miR-3074-2-3p, mmu-miR-30a-5p, mmu-miR-340-5p, mmu-miR-34b-5p, mmu-miR-362-5p, mmu-miR-377-3p, mmu-miR-5110, mmu-miR-697

microRNA set: negative regulation of toll-like receptor signaling pathway (GO:0034122)
